Organism: Homo sapiens
Source: CellMarker 2.0 (part 9 of 9)
Tissue: Fetal kidney
Condition: normal

Marker genes, continued:
- TONSL: single-cell sequencing (PMID 30093597)
- TOP1 (DNA topoisomerase I): single-cell sequencing (PMID 30093597)
- TOP2B: single-cell sequencing (PMID 30093597)
- TOP6BL: single-cell sequencing (PMID 30093597)
- TOPBP1: single-cell sequencing (PMID 30093597)
- TOPORS: single-cell sequencing (PMID 30093597)
- TOR1A: single-cell sequencing (PMID 30093597)
- TOR1AIP1: single-cell sequencing (PMID 30093597)
- TOR1AIP2: single-cell sequencing (PMID 30093597)
- TOR1B: single-cell sequencing (PMID 30093597)
- TOR2A: single-cell sequencing (PMID 30093597)
- TOX (thymocyte selection associated high mobility group box): single-cell sequencing (PMID 30093597)
- TOX2: single-cell sequencing (PMID 30093597)
- TOX4: single-cell sequencing (PMID 30093597)
- TP53: single-cell sequencing (PMID 30093597)
- TP53BP1: single-cell sequencing (PMID 30093597)
- TP53I13: single-cell sequencing (PMID 30093597)
- TPD52: single-cell sequencing (PMID 30093597)
- TPGS1: single-cell sequencing (PMID 30093597)
- TPGS2: single-cell sequencing (PMID 30093597)
- TPI1: single-cell sequencing (PMID 30093597)
- TPM3 (tropomyosin 3): single-cell sequencing (PMID 30093597)
- TPM4 (tropomyosin 4): single-cell sequencing (PMID 30093597)
- TPMT: single-cell sequencing (PMID 30093597)
- TPP2: single-cell sequencing (PMID 30093597)
- TPR: single-cell sequencing (PMID 30093597)
- TPST1: single-cell sequencing (PMID 30093597)
- TPST2: single-cell sequencing (PMID 30093597)
- TPT1: single-cell sequencing (PMID 30093597)
- TPTEP1: single-cell sequencing (PMID 30093597)
- TRA2A: single-cell sequencing (PMID 30093597)
- TRA2B: single-cell sequencing (PMID 30093597)
- TRABD: single-cell sequencing (PMID 30093597)
- TRAC: experiment (PMID 30093597); single-cell sequencing (PMID 30093597)
- TRADD: single-cell sequencing (PMID 30093597)
- TRAF1: single-cell sequencing (PMID 30093597)
- TRAF3: single-cell sequencing (PMID 30093597)
- TRAF3IP3: single-cell sequencing (PMID 30093597)
- TRAF4: single-cell sequencing (PMID 30093597)
- TRAF5: single-cell sequencing (PMID 30093597)
- TRAM1: single-cell sequencing (PMID 30093597)
- TRANK1: single-cell sequencing (PMID 30093597)
- TRAP1: single-cell sequencing (PMID 30093597)
- TRAPPC1: single-cell sequencing (PMID 30093597)
- TRAPPC10: single-cell sequencing (PMID 30093597)
- TRAPPC2: reported as TRAPPC2P1; single-cell sequencing (PMID 30093597)
- TRAPPC2L: single-cell sequencing (PMID 30093597)
- TRAPPC3: single-cell sequencing (PMID 30093597)
- TRAPPC4: single-cell sequencing (PMID 30093597)
- TRAPPC6A: single-cell sequencing (PMID 30093597)
- TRAPPC6B: single-cell sequencing (PMID 30093597)
- TRAT1: single-cell sequencing (PMID 30093597)
- TRBC1 (T cell receptor beta constant 1): single-cell sequencing (PMID 30093597)
- TRBC2: single-cell sequencing (PMID 30093597)
- TRDC: single-cell sequencing (PMID 30093597)
- TRG-AS1: single-cell sequencing (PMID 30093597)
- TRGC1: single-cell sequencing (PMID 30093597)
- TRGC2: single-cell sequencing (PMID 30093597)
- TRGV10: single-cell sequencing (PMID 30093597)
- TRGV9: single-cell sequencing (PMID 30093597)
- TRIB2: single-cell sequencing (PMID 30093597)
- TRIM11: single-cell sequencing (PMID 30093597)
- TRIM14: single-cell sequencing (PMID 30093597)
- TRIM24: single-cell sequencing (PMID 30093597)
- TRIM26: single-cell sequencing (PMID 30093597)
- TRIM27: single-cell sequencing (PMID 30093597)
- TRIM33: single-cell sequencing (PMID 30093597)
- TRIM39: single-cell sequencing (PMID 30093597)
- TRIM44: single-cell sequencing (PMID 30093597)
- TRIM56: single-cell sequencing (PMID 30093597)
- TRIM61: single-cell sequencing (PMID 30093597)
- TRIM65: single-cell sequencing (PMID 30093597)
- TRIP12: single-cell sequencing (PMID 30093597)
- TRIR: reported as C19orf43; single-cell sequencing (PMID 30093597)
- TRMO: single-cell sequencing (PMID 30093597)
- TRMT10B: single-cell sequencing (PMID 30093597)
- TRMT10C: single-cell sequencing (PMID 30093597)
- TRMT112: single-cell sequencing (PMID 30093597)
- TRMT2A: single-cell sequencing (PMID 30093597)
- TRNAU1AP: single-cell sequencing (PMID 30093597)
- TRPC4AP: single-cell sequencing (PMID 30093597)
- TRPM7: single-cell sequencing (PMID 30093597)
- TRPT1: single-cell sequencing (PMID 30093597)
- TRPV2: single-cell sequencing (PMID 30093597)
- TSC1: single-cell sequencing (PMID 30093597)
- TSC2: single-cell sequencing (PMID 30093597)
- TSC22D2: single-cell sequencing (PMID 30093597)
- TSC22D3: single-cell sequencing (PMID 30093597)
- TSC22D4: single-cell sequencing (PMID 30093597)
- TSEN15: single-cell sequencing (PMID 30093597)
- TSEN54: single-cell sequencing (PMID 30093597)
- TSFM: single-cell sequencing (PMID 30093597)
- TSG101: single-cell sequencing (PMID 30093597)
- TSLIG1: single-cell sequencing (PMID 30093597)
- TSLIG2: single-cell sequencing (PMID 30093597)
- TSLIG3C: single-cell sequencing (PMID 30093597)
- TSNAX: single-cell sequencing (PMID 30093597)
- TSPAN17: single-cell sequencing (PMID 30093597)
- TSPAN32: single-cell sequencing (PMID 30093597)
- TSPAN5: single-cell sequencing (PMID 30093597)
- TSPOAP1-AS1: reported as BZRAP1-AS1; single-cell sequencing (PMID 30093597)
- TSPYL1: single-cell sequencing (PMID 30093597)
- TSPYL2: single-cell sequencing (PMID 30093597)
- TSR1: single-cell sequencing (PMID 30093597)
- TSR2: single-cell sequencing (PMID 30093597)
- TSR3: single-cell sequencing (PMID 30093597)
- TSSC4: single-cell sequencing (PMID 30093597)
- TSTD1 (thiosulfate sulfurtransferase like domain containing 1): single-cell sequencing (PMID 30093597)
- TTBK2: single-cell sequencing (PMID 30093597)
- TTC1: single-cell sequencing (PMID 30093597)
- TTC14: single-cell sequencing (PMID 30093597)
- TTC16: single-cell sequencing (PMID 30093597)
- TTC17: single-cell sequencing (PMID 30093597)
- TTC19: single-cell sequencing (PMID 30093597)
- TTC3: single-cell sequencing (PMID 30093597)
- TTC33: single-cell sequencing (PMID 30093597)
- TTC38 (tetratricopeptide repeat domain 38): single-cell sequencing (PMID 30093597)
- TTC39B: single-cell sequencing (PMID 30093597)
- TTC39C: single-cell sequencing (PMID 30093597)
- TTC39C-AS1: single-cell sequencing (PMID 30093597)
- TTC7A: single-cell sequencing (PMID 30093597)
- TTC9C: single-cell sequencing (PMID 30093597)
- TTF1: single-cell sequencing (PMID 30093597)
- TTN: single-cell sequencing (PMID 30093597)
- TTTY15: single-cell sequencing (PMID 30093597)
- TUBA1B: single-cell sequencing (PMID 30093597)
- TUBA1B-AS1: single-cell sequencing (PMID 30093597)
- TUBA4A: single-cell sequencing (PMID 30093597)
- TUBB: single-cell sequencing (PMID 30093597)
- TUBB4B: single-cell sequencing (PMID 30093597)
- TUBGCP2: single-cell sequencing (PMID 30093597)
- TUFM: single-cell sequencing (PMID 30093597)
- TUT4: reported as ZCCHC11; single-cell sequencing (PMID 30093597)
- TWF2: single-cell sequencing (PMID 30093597)
- TXK: single-cell sequencing (PMID 30093597)
- TXN2: single-cell sequencing (PMID 30093597)
- TXNDC11 (thioredoxin domain containing 11): single-cell sequencing (PMID 30093597)
- TXNDC15: single-cell sequencing (PMID 30093597)
- TXNDC17: single-cell sequencing (PMID 30093597)
- TXNDC9: single-cell sequencing (PMID 30093597)
- TXNIP: single-cell sequencing (PMID 30093597)
- TXNL1: single-cell sequencing (PMID 30093597)
- TXNRD1: single-cell sequencing (PMID 30093597)
- TYK2: single-cell sequencing (PMID 30093597)
- TYMS: single-cell sequencing (PMID 30093597)
- TYROBP: single-cell sequencing (PMID 30093597)
- TYSND1: single-cell sequencing (PMID 30093597)
- TYW1: single-cell sequencing (PMID 30093597)
- TYW3: single-cell sequencing (PMID 30093597)
- TZMP1: reported as TOPORS-AS1; single-cell sequencing (PMID 30093597)
- U2AF1 (U2 small nuclear RNA auxiliary factor 1): single-cell sequencing (PMID 30093597)
- U2AF1L4: single-cell sequencing (PMID 30093597)
- U2AF2: single-cell sequencing (PMID 30093597)
- U2SURP: single-cell sequencing (PMID 30093597)
- UAP1: single-cell sequencing (PMID 30093597)
- UBA2: single-cell sequencing (PMID 30093597)
- UBA3: single-cell sequencing (PMID 30093597)
- UBA5: single-cell sequencing (PMID 30093597)
- UBA52: single-cell sequencing (PMID 30093597)
- UBA6: single-cell sequencing (PMID 30093597)
- UBAC2: single-cell sequencing (PMID 30093597)
- UBALD2: single-cell sequencing (PMID 30093597)
- UBAP1: single-cell sequencing (PMID 30093597)
- UBAP2L: single-cell sequencing (PMID 30093597)
- UBASH3B: single-cell sequencing (PMID 30093597)
- UBB (ubiquitin B): single-cell sequencing (PMID 30093597)
- UBC: single-cell sequencing (PMID 30093597)
- UBE2B: single-cell sequencing (PMID 30093597)
- UBE2D2: single-cell sequencing (PMID 30093597)
- UBE2D3 (ubiquitin conjugating enzyme E2 D3): single-cell sequencing (PMID 30093597)
- UBE2E3: single-cell sequencing (PMID 30093597)
- UBE2F: single-cell sequencing (PMID 30093597)
- UBE2G1: single-cell sequencing (PMID 30093597)
- UBE2I: single-cell sequencing (PMID 30093597)
- UBE2J1: single-cell sequencing (PMID 30093597)
- UBE2J2: single-cell sequencing (PMID 30093597)
- UBE2L3: single-cell sequencing (PMID 30093597)
- UBE2L6: single-cell sequencing (PMID 30093597)
- UBE2M: single-cell sequencing (PMID 30093597)
- UBE2N: single-cell sequencing (PMID 30093597)
- UBE2Q2: single-cell sequencing (PMID 30093597)
- UBE2S: single-cell sequencing (PMID 30093597)
- UBE2V1: single-cell sequencing (PMID 30093597)
- UBE2V2: single-cell sequencing (PMID 30093597)
- UBE3A: single-cell sequencing (PMID 30093597)
- UBE3C: single-cell sequencing (PMID 30093597)
- UBE4B: single-cell sequencing (PMID 30093597)
- UBL5: single-cell sequencing (PMID 30093597)
- UBL7: single-cell sequencing (PMID 30093597)
- UBLCP1: single-cell sequencing (PMID 30093597)
- UBN1: single-cell sequencing (PMID 30093597)
- UBQLN1: single-cell sequencing (PMID 30093597)
- UBQLN2: single-cell sequencing (PMID 30093597)
- UBR1: single-cell sequencing (PMID 30093597)
- UBR4: single-cell sequencing (PMID 30093597)
- UBR5 (ubiquitin protein ligase E3 component n-recognin 5): single-cell sequencing (PMID 30093597)
- UBTF: single-cell sequencing (PMID 30093597)
- UBXN1: single-cell sequencing (PMID 30093597)
- UBXN2A: single-cell sequencing (PMID 30093597)
- UBXN4 (UBX domain protein 4): single-cell sequencing (PMID 30093597)
- UBXN6: single-cell sequencing (PMID 30093597)
- UCHL3 (ubiquitin C-terminal hydrolase L3): single-cell sequencing (PMID 30093597)
- UCHL5: single-cell sequencing (PMID 30093597)
- UCKL1: single-cell sequencing (PMID 30093597)
- UCP2: single-cell sequencing (PMID 30093597)
- UFC1: single-cell sequencing (PMID 30093597)
- UFD1: reported as UFD1L; single-cell sequencing (PMID 30093597)
- UFL1: single-cell sequencing (PMID 30093597)
- UFM1: single-cell sequencing (PMID 30093597)
- UGGT1: single-cell sequencing (PMID 30093597)
- UGP2 (UDP-glucose pyrophosphorylase 2): single-cell sequencing (PMID 30093597)
- UHMK1: single-cell sequencing (PMID 30093597)
- UHRF2: single-cell sequencing (PMID 30093597)
- UIMC1: single-cell sequencing (PMID 30093597)
- UMAD1: single-cell sequencing (PMID 30093597)
- UMPS: single-cell sequencing (PMID 30093597)
- UNC13C: single-cell sequencing (PMID 30093597)
- UNC13D: single-cell sequencing (PMID 30093597)
- UNC45A: single-cell sequencing (PMID 30093597)
- UNG: single-cell sequencing (PMID 30093597)
- UNK: single-cell sequencing (PMID 30093597)
- UPF2: single-cell sequencing (PMID 30093597)
- UPF3A: single-cell sequencing (PMID 30093597)
- UPF3B: single-cell sequencing (PMID 30093597)
- UPP1: single-cell sequencing (PMID 30093597)
- UQCC2 (ubiquinol-cytochrome c reductase complex assembly factor 2): single-cell sequencing (PMID 30093597)
- UQCC4 (ubiquinol-cytochrome c reductase complex assembly factor 4): single-cell sequencing (PMID 30093597)
- UQCR10 (ubiquinol-cytochrome c reductase, complex III subunit X): single-cell sequencing (PMID 30093597)
- UQCR11: single-cell sequencing (PMID 30093597)
- UQCRB: single-cell sequencing (PMID 30093597)
- UQCRC1 (ubiquinol-cytochrome c reductase core protein 1): single-cell sequencing (PMID 30093597)
- UQCRC2: single-cell sequencing (PMID 30093597)
- UQCRFS1: single-cell sequencing (PMID 30093597)
- UQCRH: single-cell sequencing (PMID 30093597)
- UQCRHL: single-cell sequencing (PMID 30093597)
- UQCRQ: single-cell sequencing (PMID 30093597)
- URB2: single-cell sequencing (PMID 30093597)
- URI1: single-cell sequencing (PMID 30093597)
- URM1: single-cell sequencing (PMID 30093597)
- UROS: single-cell sequencing (PMID 30093597)
- USB1: single-cell sequencing (PMID 30093597)
- USE1: single-cell sequencing (PMID 30093597)
- USF3: single-cell sequencing (PMID 30093597)
- USO1: single-cell sequencing (PMID 30093597)
- USP1: single-cell sequencing (PMID 30093597)
- USP11: single-cell sequencing (PMID 30093597)
- USP13: single-cell sequencing (PMID 30093597)
- USP14: single-cell sequencing (PMID 30093597)
- USP15: single-cell sequencing (PMID 30093597)
- USP16: single-cell sequencing (PMID 30093597)
- USP22: single-cell sequencing (PMID 30093597)
- USP28: single-cell sequencing (PMID 30093597)
- USP3 (ubiquitin specific peptidase 3): single-cell sequencing (PMID 30093597)
- USP30-AS1: single-cell sequencing (PMID 30093597)
- USP33: single-cell sequencing (PMID 30093597)
- USP34: single-cell sequencing (PMID 30093597)
- USP36: single-cell sequencing (PMID 30093597)
- USP38: single-cell sequencing (PMID 30093597)
- USP4: single-cell sequencing (PMID 30093597)
- USP47: single-cell sequencing (PMID 30093597)
- USP48: single-cell sequencing (PMID 30093597)
- USP7: single-cell sequencing (PMID 30093597)
- USP8: single-cell sequencing (PMID 30093597)
- USP9Y (ubiquitin specific peptidase 9 Y-linked): single-cell sequencing (PMID 30093597)
- UTP14A: single-cell sequencing (PMID 30093597)
- UTP15 (UTP15 small subunit processome component): single-cell sequencing (PMID 30093597)
- UTP25: reported as DIEXF; single-cell sequencing (PMID 30093597)
- UTP6: single-cell sequencing (PMID 30093597)
- UTRN: single-cell sequencing (PMID 30093597)
- UXT (ubiquitously expressed prefoldin like chaperone): single-cell sequencing (PMID 30093597)
- VAMP2: single-cell sequencing (PMID 30093597)
- VAMP5: single-cell sequencing (PMID 30093597)
- VAMP7: single-cell sequencing (PMID 30093597)
- VAMP8: single-cell sequencing (PMID 30093597)
- VAPA: single-cell sequencing (PMID 30093597)
- VASP: single-cell sequencing (PMID 30093597)
- VAV1: single-cell sequencing (PMID 30093597)
- VBP1 (VHL binding protein 1): single-cell sequencing (PMID 30093597)
- VCAM1: single-cell sequencing (PMID 30093597)
- VCP (valosin containing protein): single-cell sequencing (PMID 30093597)
- VCPKMT: single-cell sequencing (PMID 30093597)
- VDAC1: single-cell sequencing (PMID 30093597)
- VDAC2: single-cell sequencing (PMID 30093597)
- VDAC3 (voltage dependent anion channel 3): single-cell sequencing (PMID 30093597)
- VGLL4: single-cell sequencing (PMID 30093597)
- VHL: single-cell sequencing (PMID 30093597)
- VIM: single-cell sequencing (PMID 30093597)
- VIRMA: reported as KIAA1429; single-cell sequencing (PMID 30093597)
- VMA22: single-cell sequencing (PMID 30093597)
- VOPP1: single-cell sequencing (PMID 30093597)
- VPS11 (VPS11 core subunit of CORVET and HOPS complexes): single-cell sequencing (PMID 30093597)
- VPS13A (vacuolar protein sorting 13 homolog A): single-cell sequencing (PMID 30093597)
- VPS13B: single-cell sequencing (PMID 30093597)
- VPS13C: single-cell sequencing (PMID 30093597)
- VPS16: single-cell sequencing (PMID 30093597)
- VPS26A (VPS26 retromer complex component A): single-cell sequencing (PMID 30093597)
- VPS26B (VPS26 retromer complex component B): single-cell sequencing (PMID 30093597)
- VPS26C: reported as DSCR3; single-cell sequencing (PMID 30093597)
- VPS28: single-cell sequencing (PMID 30093597)
- VPS36: single-cell sequencing (PMID 30093597)
- VPS37B: single-cell sequencing (PMID 30093597)
- VPS4A: single-cell sequencing (PMID 30093597)
- VPS4B: single-cell sequencing (PMID 30093597)
- VPS51: single-cell sequencing (PMID 30093597)
- VPS53: single-cell sequencing (PMID 30093597)
- VRK1: single-cell sequencing (PMID 30093597)
- VRK3 (VRK serine/threonine kinase 3): single-cell sequencing (PMID 30093597)
- VSIR: reported as C10orf54; single-cell sequencing (PMID 30093597)
- VTI1A: single-cell sequencing (PMID 30093597)
- VWA7 (von Willebrand factor A domain containing 7): single-cell sequencing (PMID 30093597)
- WAC: single-cell sequencing (PMID 30093597)
- WAC-AS1: single-cell sequencing (PMID 30093597)
- WAPL: single-cell sequencing (PMID 30093597)
- WARS2: single-cell sequencing (PMID 30093597)
- WAS: single-cell sequencing (PMID 30093597)
- WASF2: single-cell sequencing (PMID 30093597)
- WBP11: single-cell sequencing (PMID 30093597)
- WBP2: single-cell sequencing (PMID 30093597)
- WDFY1: single-cell sequencing (PMID 30093597)
- WDR1: single-cell sequencing (PMID 30093597)
- WDR13 (WD repeat domain 13): single-cell sequencing (PMID 30093597)
- WDR3: single-cell sequencing (PMID 30093597)
- WDR33: single-cell sequencing (PMID 30093597)
- WDR35: single-cell sequencing (PMID 30093597)
- WDR41: single-cell sequencing (PMID 30093597)
- WDR43: single-cell sequencing (PMID 30093597)
- WDR45: single-cell sequencing (PMID 30093597)
- WDR46: single-cell sequencing (PMID 30093597)
- WDR54: single-cell sequencing (PMID 30093597)
- WDR55: single-cell sequencing (PMID 30093597)
- WDR62: single-cell sequencing (PMID 30093597)
- WDR70: single-cell sequencing (PMID 30093597)
- WDR74: single-cell sequencing (PMID 30093597)
- WDR83 (WD repeat domain 83): single-cell sequencing (PMID 30093597)
- WDR83OS: single-cell sequencing (PMID 30093597)
- WDR89 (WD repeat domain 89): single-cell sequencing (PMID 30093597)
- WDSUB1 (WD repeat, sterile alpha motif and U-box domain containing 1): single-cell sequencing (PMID 30093597)
- WHAMM: single-cell sequencing (PMID 30093597)
- WIPF1: single-cell sequencing (PMID 30093597)
- WIPF2: single-cell sequencing (PMID 30093597)
- WIPF3: single-cell sequencing (PMID 30093597)
- WIPI2: single-cell sequencing (PMID 30093597)
- WNK1: single-cell sequencing (PMID 30093597)
- WNT11 (Wnt family member 11): single-cell sequencing (PMID 30093597)
- WRAP73: single-cell sequencing (PMID 30093597)
- WSB1: single-cell sequencing (PMID 30093597)
- WTAP: single-cell sequencing (PMID 30093597)
- XAB2: single-cell sequencing (PMID 30093597)
- XAF1: single-cell sequencing (PMID 30093597)
- XBP1: single-cell sequencing (PMID 30093597)
- XCL1: single-cell sequencing (PMID 30093597)
- XCL2: single-cell sequencing (PMID 30093597)
- XIAP: single-cell sequencing (PMID 30093597)
- XPA: single-cell sequencing (PMID 30093597)
- XPC: single-cell sequencing (PMID 30093597)
- XRCC5: single-cell sequencing (PMID 30093597)
- XRCC6 (X-ray repair cross complementing 6): single-cell sequencing (PMID 30093597)
- XRN1: single-cell sequencing (PMID 30093597)
- XRN2: single-cell sequencing (PMID 30093597)
- YAF2: single-cell sequencing (PMID 30093597)
- YARS1: reported as YARS; single-cell sequencing (PMID 30093597)
- YARS2: single-cell sequencing (PMID 30093597)
- YBX1: single-cell sequencing (PMID 30093597)
- YDJC: single-cell sequencing (PMID 30093597)
- YEATS4: single-cell sequencing (PMID 30093597)
- YES1 (YES proto-oncogene 1, Src family tyrosine kinase): single-cell sequencing (PMID 30093597)
- YIPF3: single-cell sequencing (PMID 30093597)
- YIPF4: single-cell sequencing (PMID 30093597)
- YIPF5: single-cell sequencing (PMID 30093597)
- YJU2B: reported as CCDC130; single-cell sequencing (PMID 30093597)
- YME1L1: single-cell sequencing (PMID 30093597)
- YPEL1: single-cell sequencing (PMID 30093597)
- YPEL3: single-cell sequencing (PMID 30093597)
- YPEL5: single-cell sequencing (PMID 30093597)
- YRDC: single-cell sequencing (PMID 30093597)
- YTHDC1: single-cell sequencing (PMID 30093597)
- YTHDC2: single-cell sequencing (PMID 30093597)
- YTHDF2: single-cell sequencing (PMID 30093597)
- YWHAB: single-cell sequencing (PMID 30093597)
- YWHAE: single-cell sequencing (PMID 30093597)
- YWHAQ: single-cell sequencing (PMID 30093597)
- YWHAZ: single-cell sequencing (PMID 30093597)
- YY1: single-cell sequencing (PMID 30093597)
- ZAP70: single-cell sequencing (PMID 30093597)
- ZBED5: single-cell sequencing (PMID 30093597)
- ZBP1: single-cell sequencing (PMID 30093597)
- ZBTB1 (zinc finger and BTB domain containing 1): single-cell sequencing (PMID 30093597)
- ZBTB10: single-cell sequencing (PMID 30093597)
- ZBTB11: single-cell sequencing (PMID 30093597)
- ZBTB16 (zinc finger and BTB domain containing 16): single-cell sequencing (PMID 30093597)
- ZBTB20: single-cell sequencing (PMID 30093597)
- ZBTB21: single-cell sequencing (PMID 30093597)
- ZBTB25: single-cell sequencing (PMID 30093597)
- ZBTB35: single-cell sequencing (PMID 30093597)
- ZBTB43: single-cell sequencing (PMID 30093597)
- ZBTB44: single-cell sequencing (PMID 30093597)
- ZBTB7A: single-cell sequencing (PMID 30093597)
- ZBTB8A: single-cell sequencing (PMID 30093597)
- ZC3H11A: single-cell sequencing (PMID 30093597)
- ZC3H12A (zinc finger CCCH-type containing 12A): single-cell sequencing (PMID 30093597)
- ZC3H13: single-cell sequencing (PMID 30093597)
- ZC3H14 (zinc finger CCCH-type containing 14): single-cell sequencing (PMID 30093597)
- ZC3H15: single-cell sequencing (PMID 30093597)
- ZC3H18: single-cell sequencing (PMID 30093597)
- ZC3H7A: single-cell sequencing (PMID 30093597)
- ZC3H8: single-cell sequencing (PMID 30093597)
- ZC3HAV1: single-cell sequencing (PMID 30093597)
- ZCCHC10: single-cell sequencing (PMID 30093597)
- ZCCHC17: single-cell sequencing (PMID 30093597)
- ZCCHC7: single-cell sequencing (PMID 30093597)
- ZCCHC9: single-cell sequencing (PMID 30093597)
- ZCRB1: single-cell sequencing (PMID 30093597)
- ZDBF2: single-cell sequencing (PMID 30093597)
- ZDHHC12: single-cell sequencing (PMID 30093597)
- ZDHHC18: single-cell sequencing (PMID 30093597)
- ZDHHC20: single-cell sequencing (PMID 30093597)
- ZDHHC24: single-cell sequencing (PMID 30093597)
- ZDHHC3: single-cell sequencing (PMID 30093597)
- ZDHHC4: single-cell sequencing (PMID 30093597)
- ZDHHC6 (zDHHC palmitoyltransferase 6): single-cell sequencing (PMID 30093597)
- ZFAND1: single-cell sequencing (PMID 30093597)
- ZFAND2B: single-cell sequencing (PMID 30093597)
- ZFAND5 (zinc finger AN1-type containing 5): single-cell sequencing (PMID 30093597)
- ZFAND6: single-cell sequencing (PMID 30093597)
- ZFAS1: single-cell sequencing (PMID 30093597)
- ZFP36: single-cell sequencing (PMID 30093597)
- ZFP36L1: single-cell sequencing (PMID 30093597)
- ZFP36L2: single-cell sequencing (PMID 30093597)
- ZFP91: single-cell sequencing (PMID 30093597)
- ZFPL1: single-cell sequencing (PMID 30093597)
- ZFR: single-cell sequencing (PMID 30093597)
- ZFX: single-cell sequencing (PMID 30093597)
- ZFY (zinc finger protein Y-linked): single-cell sequencing (PMID 30093597)
- ZFYVE27: single-cell sequencing (PMID 30093597)
- ZFYVE28: single-cell sequencing (PMID 30093597)
- ZHX2: single-cell sequencing (PMID 30093597)
- ZKSCAN1: single-cell sequencing (PMID 30093597)
- ZKSCAN8: single-cell sequencing (PMID 30093597)
- ZMAT2: single-cell sequencing (PMID 30093597)
- ZMAT3: single-cell sequencing (PMID 30093597)
- ZMAT5: single-cell sequencing (PMID 30093597)
- ZMYM1 (zinc finger MYM-type containing 1): single-cell sequencing (PMID 30093597)
- ZMYM2: single-cell sequencing (PMID 30093597)
- ZMYM5: single-cell sequencing (PMID 30093597)
- ZMYND11: single-cell sequencing (PMID 30093597)
- ZMYND8: single-cell sequencing (PMID 30093597)
- ZNF101: single-cell sequencing (PMID 30093597)
- ZNF121: single-cell sequencing (PMID 30093597)
- ZNF140: single-cell sequencing (PMID 30093597)
- ZNF141: single-cell sequencing (PMID 30093597)
- ZNF142: single-cell sequencing (PMID 30093597)
- ZNF148: single-cell sequencing (PMID 30093597)
- ZNF16: single-cell sequencing (PMID 30093597)
- ZNF184: single-cell sequencing (PMID 30093597)
- ZNF195: single-cell sequencing (PMID 30093597)
- ZNF207 (zinc finger protein 207): single-cell sequencing (PMID 30093597)
- ZNF217: single-cell sequencing (PMID 30093597)
- ZNF222 (zinc finger protein 222): single-cell sequencing (PMID 30093597)
- ZNF224: single-cell sequencing (PMID 30093597)
- ZNF24: single-cell sequencing (PMID 30093597)
- ZNF256: single-cell sequencing (PMID 30093597)
- ZNF260: single-cell sequencing (PMID 30093597)
- ZNF263: single-cell sequencing (PMID 30093597)
- ZNF266: single-cell sequencing (PMID 30093597)
- ZNF274: single-cell sequencing (PMID 30093597)
- ZNF275: single-cell sequencing (PMID 30093597)
- ZNF276: single-cell sequencing (PMID 30093597)
- ZNF277: single-cell sequencing (PMID 30093597)
- ZNF292 (zinc finger protein 292): single-cell sequencing (PMID 30093597)
- ZNF302: single-cell sequencing (PMID 30093597)
- ZNF317: single-cell sequencing (PMID 30093597)
- ZNF326: single-cell sequencing (PMID 30093597)
- ZNF331 (zinc finger protein 331): single-cell sequencing (PMID 30093597)
- ZNF350: single-cell sequencing (PMID 30093597)
- ZNF382: single-cell sequencing (PMID 30093597)
- ZNF383: single-cell sequencing (PMID 30093597)
- ZNF394: single-cell sequencing (PMID 30093597)
- ZNF410: single-cell sequencing (PMID 30093597)
- ZNF428: single-cell sequencing (PMID 30093597)
- ZNF430: single-cell sequencing (PMID 30093597)
- ZNF451: single-cell sequencing (PMID 30093597)
- ZNF468: single-cell sequencing (PMID 30093597)
- ZNF486: single-cell sequencing (PMID 30093597)
- ZNF493: single-cell sequencing (PMID 30093597)
- ZNF511: single-cell sequencing (PMID 30093597)
- ZNF525 (zinc finger protein 525): single-cell sequencing (PMID 30093597)
- ZNF526: single-cell sequencing (PMID 30093597)
- ZNF556: single-cell sequencing (PMID 30093597)
- ZNF562 (zinc finger protein 562): single-cell sequencing (PMID 30093597)
- ZNF569: single-cell sequencing (PMID 30093597)
- ZNF574 (zinc finger protein 574): single-cell sequencing (PMID 30093597)
- ZNF576: single-cell sequencing (PMID 30093597)
- ZNF585B: single-cell sequencing (PMID 30093597)
- ZNF586: single-cell sequencing (PMID 30093597)
- ZNF587B: single-cell sequencing (PMID 30093597)
- ZNF600: single-cell sequencing (PMID 30093597)
- ZNF605: single-cell sequencing (PMID 30093597)
- ZNF622: single-cell sequencing (PMID 30093597)
- ZNF628: single-cell sequencing (PMID 30093597)
- ZNF638: single-cell sequencing (PMID 30093597)
- ZNF639: single-cell sequencing (PMID 30093597)
- ZNF641: single-cell sequencing (PMID 30093597)
- ZNF644 (zinc finger protein 644): single-cell sequencing (PMID 30093597)
- ZNF655: single-cell sequencing (PMID 30093597)
- ZNF683: single-cell sequencing (PMID 30093597)
- ZNF684: single-cell sequencing (PMID 30093597)
- ZNF701 (zinc finger protein 701): single-cell sequencing (PMID 30093597)
- ZNF706: single-cell sequencing (PMID 30093597)
- ZNF708: single-cell sequencing (PMID 30093597)
- ZNF721: single-cell sequencing (PMID 30093597)
- ZNF75A: single-cell sequencing (PMID 30093597)
- ZNF784: single-cell sequencing (PMID 30093597)
- ZNF786: single-cell sequencing (PMID 30093597)
- ZNF791: single-cell sequencing (PMID 30093597)
- ZNF793: single-cell sequencing (PMID 30093597)
- ZNF800: single-cell sequencing (PMID 30093597)
- ZNF808: single-cell sequencing (PMID 30093597)
- ZNF827: single-cell sequencing (PMID 30093597)
- ZNF829: single-cell sequencing (PMID 30093597)
- ZNF83 (zinc finger protein 83): single-cell sequencing (PMID 30093597)
- ZNF830: single-cell sequencing (PMID 30093597)
- ZNF831: single-cell sequencing (PMID 30093597)
- ZNF836: single-cell sequencing (PMID 30093597)
- ZNF90: single-cell sequencing (PMID 30093597)
- ZNF91: single-cell sequencing (PMID 30093597)
- ZNF92: single-cell sequencing (PMID 30093597)
- ZNFX1: single-cell sequencing (PMID 30093597)
- ZNHIT1: single-cell sequencing (PMID 30093597)
- ZNHIT3: single-cell sequencing (PMID 30093597)
- ZNRD2: reported as SSSCA1; single-cell sequencing (PMID 30093597)
- ZNRF1: single-cell sequencing (PMID 30093597)
- ZPR1: single-cell sequencing (PMID 30093597)
- ZRANB2: single-cell sequencing (PMID 30093597)
- ZSCAN16-AS1: single-cell sequencing (PMID 30093597)
- ZSCAN18: single-cell sequencing (PMID 30093597)
- ZSCAN26: single-cell sequencing (PMID 30093597)
- ZSWIM9: reported as C19orf68; single-cell sequencing (PMID 30093597)
- ZYX: single-cell sequencing (PMID 30093597)
- ZZEF1: single-cell sequencing (PMID 30093597)

Cell type: Natural killer T (NKT) cell, Fetal kidney
Cell Ontology: CL:0000623
Papers: Single-cell transcriptomes from human kidneys reveal the cellular identity of renal tumors. Science (New York, N.Y.) 2018 (PMID 30093597)
